Set: Human adenovirus 28 L1 IIIa (gene: L1)
Species: Homo sapiens
Database: Enrichr library Virus-Host PPI P-HIPSTer 2020
Set type: human proteins that interact, or are predicted to interact, with a virus or viral protein
Resource: http://phipster.org/

Genes (17):
- APP (amyloid beta precursor protein)
- ATM (ATM serine/threonine kinase)
- BAG3 (BAG cochaperone 3)
- BRCA1 (BRCA1 DNA repair associated)
- CTNNB1 (catenin beta 1)
- EP300 (EP300 lysine acetyltransferase)
- ESR1 (estrogen receptor 1)
- FN1 (fibronectin 1)
- GRB2 (growth factor receptor bound protein 2)
- HSPA4 (heat shock protein family A (Hsp70) member 4)
- PARP1 (poly(ADP-ribose) polymerase 1)
- SRC (SRC proto-oncogene, non-receptor tyrosine kinase)
- STAT1 (signal transducer and activator of transcription 1)
- STAT3 (signal transducer and activator of transcription 3)
- VARS1 (valyl-tRNA synthetase 1)
- YWHAE (tyrosine 3-monooxygenase/tryptophan 5-monooxygenase activation protein epsilon)
- YWHAZ (tyrosine 3-monooxygenase/tryptophan 5-monooxygenase activation protein zeta)
